A6NDR6 (part 1 of 3)
Homo sapiens, GTRD 20.06

Method: at least one ChIP-seq meta-cluster of the factor in the promoter, -1000 to +100 bp from the transcription start site

Bound genes (8894):
A2M-AS1, A4GALT, AAAS, AACS, AAK1, AAMDC, AARSD1, AATBC, ABCA15P, ABCA17P, ABCA3, ABCA4, ABCA5, ABCB1, ABCB10, ABCB8, ABCB9, ABCC1, ABCC10, ABCC11, ABCC13, ABCC8, ABCD4, ABCF1, ABCF3,
ABHD1, ABHD12, ABHD14A, ABHD14A-ACY1, ABHD14B, ABHD16A, ABHD17C, ABHD2, ABHD3, ABHD5, ABL1, ABL2, ABLIM3, ABT1, ABTB1, ABTB2, AC000035.1, AC002310.2, AC002310.4, AC003991.1, AC004053.1, AC004231.3, AC004241.4, AC004471.1, AC004691.1,
AC004702.1, AC004803.1, AC004839.2, AC004917.1, AC005072.1, AC005162.2, AC005225.2, AC005332.4, AC005342.1, AC005486.1, AC005544.2, AC005609.5, AC005736.2, AC005746.2, AC005920.1, AC005921.2, AC006026.3, AC006299.1, AC006449.2, AC006483.2, AC007029.1, AC007114.2, AC007375.3, AC007405.3, AC007463.1,
AC007527.1, AC007686.2, AC007849.1, AC007881.3, AC007993.2, AC008083.3, AC008154.1, AC008250.2, AC008268.1, AC008406.3, AC008438.2, AC008522.1, AC008572.1, AC008608.2, AC008659.1, AC008676.1, AC008686.1, AC008703.1, AC008738.5, AC008764.5, AC008764.6, AC008957.3, AC008966.2, AC009088.3, AC009097.4,
AC009118.1, AC009133.4, AC009148.1, AC009163.7, AC009365.4, AC009403.2, AC009495.3, AC009509.2, AC009511.2, AC009522.1, AC009812.1, AC009961.1, AC010205.1, AC010223.1, AC010271.2, AC010273.2, AC010328.1, AC010335.1, AC010487.3, AC010542.2, AC010735.2, AC010761.2, AC010761.6, AC010997.3, AC010997.5,
AC011363.1, AC011445.2, AC011450.1, AC011455.1, AC011468.3, AC011468.5, AC011509.2, AC011731.1, AC011815.1, AC012291.2, AC012360.2, AC012409.4, AC012442.2, AC013394.1, AC013437.1, AC015712.7, AC015726.2, AC015795.1, AC015802.4, AC015813.4, AC015849.2, AC015912.3, AC016257.1, AC016405.2, AC016876.3,
AC017083.1, AC017100.1, AC018521.2, AC018690.1, AC018761.2, AC018926.1, AC018926.2, AC019197.1, AC019254.1, AC020659.2, AC020910.5, AC020978.4, AC021016.3, AC021491.1, AC021594.2, AC021739.5, AC022150.2, AC022364.1, AC022613.2, AC023137.1, AC023509.3, AC024575.1, AC025283.2, AC025437.5, AC025539.1,
AC026191.1, AC026202.3, AC026316.2, AC026458.2, AC026462.4, AC026770.1, AC026785.3, AC027237.4, AC027277.2, AC027290.1, AC027449.1, AC027644.3, AC027682.4, AC027682.6, AC027801.1, AC034102.6, AC034223.1, AC048341.2, AC048383.1, AC063962.1, AC064836.3, AC067750.1, AC068492.1, AC068790.6, AC069120.1,
AC069148.1, AC069185.1, AC073263.1, AC073263.2, AC073314.1, AC073389.1, AC073626.1, AC073896.4, AC074044.1, AC078802.1, AC078846.1, AC078851.1, AC078929.1, AC079031.2, AC079305.1, AC079310.1, AC079313.2, AC079414.3, AC080078.1, AC083801.2, AC083843.2, AC083880.1, AC084018.1, AC084018.2, AC084116.1,
AC084809.1, AC087289.2, AC087500.2, AC087620.1, AC087623.1, AC090115.1, AC090206.1, AC090409.1, AC090607.5, AC090679.2, AC090826.2, AC090970.1, AC091271.1, AC092171.4, AC092279.1, AC092468.1, AC092567.1, AC092920.1, AC092944.1, AC092953.2, AC093072.1, AC093334.1, AC093503.1, AC093512.1, AC093627.7,
AC093732.2, AC093752.2, AC095057.2, AC096588.1, AC096920.1, AC097532.2, AC098850.2, AC098934.4, AC099508.1, AC099524.1, AC100778.2, AC100778.3, AC100872.2, AC103591.3, AC103952.1, AC104461.1, AC104564.3, AC104653.2, AC104695.4, AC104777.1, AC105046.1, AC106028.2, AC106791.2, AC106892.1, AC107884.2,
AC108102.1, AC108134.3, AC108449.3, AC108482.1, AC108751.4, AC109462.3, AC109479.3, AC110285.5, AC112907.1, AC114271.1, AC114803.1, AC114956.3, AC116025.2, AC116036.2, AC116312.1, AC116348.3, AC116351.2, AC117394.2, AC118553.1, AC118755.1, AC119427.1, AC120498.9, AC121761.2, AC123595.2, AC124067.4,
AC124069.1, AC124290.2, AC124861.1, AC124944.1, AC125603.1, AC126696.1, AC127002.2, AC127521.1, AC128687.2, AC128709.1, AC129510.1, AC131212.1, AC131235.3, AC132825.3, AC133552.5, AC134043.2, AC134349.1, AC135048.3, AC135371.1, AC135507.1, AC138207.4, AC138393.3, AC139530.1, AC142472.1, AC144450.1,
AC145207.2, AC145285.3, AC145423.2, AC211433.2, AC233992.3, AC239803.1, AC242426.2, AC242426.3, AC243571.2, AC243585.2, AC243773.2, AC243829.1, AC243960.3, AC245014.1, AC245014.3, AC245884.8, AC246785.3, AC254629.1, ACAA1, ACACA, ACACB, ACAD10, ACAD8, ACAD9, ACADVL,
ACAP1, ACAP2, ACAP3, ACAT1, ACBD4, ACBD5, ACD, ACE2, ACE2-DT, ACER3, ACIN1, ACLY, ACOT13, ACOT6, ACOT7, ACOT8, ACOX1, ACP2, ACP3, ACP6, ACSF3, ACSL3, ACSL6, ACSM1, ACSM3,
ACSS1, ACSS2, ACSS3, ACTA1, ACTB, ACTG1P15, ACTG1P25, ACTN1, ACTN1-DT, ACTN3, ACTN4, ACTR10, ACTR1A, ACTR3C, ACTR6, ACTRT3, ACVR1C, ACVR2A, ACY1, ADA, ADAD2, ADAM11, ADAM15, ADAM22, ADAM32,
ADAMTS15, ADAMTS17, ADAMTS18, ADAMTS6, ADAMTS7P4, ADAMTSL3, ADAMTSL4, ADAMTSL5, ADAP1, ADAP2, ADARB1, ADAT1, ADAT2, ADAT3, ADCK2, ADCK5, ADCY10, ADCY6, ADCY6-DT, ADCY9, ADD1, ADD3-AS1, ADGRD1, ADGRE2, ADGRE3,
ADGRE5, ADGRF4, ADGRG1, ADGRG6, ADGRL2, ADGRV1, ADH5, ADHFE1, ADIPOQ, ADIPOR1, ADISSP, ADK, ADO, ADORA1, ADORA2B, ADPGK, ADPRH, ADSS2, AEN, AF111167.1, AF111169.2, AF129408.1, AF213884.3, AFAP1, AFDN,
AFF1, AFF4, AFF4-DT, AFG1L, AFG3L2, AFMID, AGA, AGAP3, AGER, AGK, AGK-DT, AGL, AGPAT1, AGPAT4-IT1, AGR2, AGR3, AHCY, AHCYL1, AHCYL2, AHI1, AHI1-DT, AHNAK, AHR, AHSA1, AIDA,
AIFM1, AIFM2, AIM2, AIMP1, AIMP2, AIP, AJ009632.2, AJUBA, AK1, AK2, AK4, AK6, AKAP1, AKAP1-DT, AKAP10, AKAP13, AKAP2, AKAP5, AKAP6, AKAP9, AKIRIN1, AKIRIN2, AKR1A1, AKR1D1, AKR7A2,
AKT1, AKT1S1, AKTIP, AL020994.1, AL020997.2, AL021408.1, AL021578.1, AL022315.1, AL023693.1, AL023806.1, AL031432.3, AL031663.3, AL031666.3, AL033381.1, AL033528.2, AL034548.1, AL035420.3, AL049794.2, AL049840.4, AL078645.1, AL080276.2, AL080317.1, AL109614.1, AL110292.1, AL118558.3,
AL121672.3, AL121761.1, AL121790.1, AL121790.2, AL121820.2, AL121944.1, AL121987.1, AL121988.1, AL122034.1, AL122125.1, AL132712.1, AL133396.2, AL133551.1, AL136115.1, AL136301.1, AL136309.4, AL137060.3, AL137078.1, AL137856.1, AL138760.1, AL138762.1, AL138831.2, AL138995.1, AL139246.4, AL139288.1,
AL139383.1, AL139384.2, AL139412.1, AL139807.1, AL157371.1, AL157392.3, AL157392.5, AL158151.3, AL158211.3, AL158835.2, AL158847.1, AL160286.3, AL160291.1, AL160313.1, AL160411.1, AL161640.1, AL161756.1, AL161785.2, AL161785.3, AL161937.1, AL162151.1, AL162231.2, AL162258.2, AL353622.2, AL353708.1,
AL353708.3, AL353801.3, AL353803.4, AL354707.1, AL354813.1, AL354919.2, AL355075.4, AL355297.2, AL355472.3, AL356310.1, AL356859.1, AL357033.3, AL357673.2, AL358072.1, AL358472.4, AL358613.2, AL358790.1, AL359182.1, AL359258.2, AL359397.1, AL359706.1, AL359878.1, AL360012.1, AL360268.2, AL365295.1,
AL365436.2, AL390294.1, AL391262.1, AL442163.1, AL449266.1, AL450992.1, AL451007.2, AL451069.2, AL451085.1, AL451137.2, AL512625.2, AL583722.2, AL583839.1, AL589990.1, AL590666.3, AL592114.3, AL592430.2, AL627171.1, AL645939.4, AL691482.3, ALAD, ALAS1, ALDH1A2, ALDH1A3, ALDH1L1,
ALDH2, ALDH3A2, ALDH3B1, ALDH3B2, ALDH4A1, ALDH5A1, ALDH6A1, ALDH7A1, ALDH9A1, ALDOA, ALG10, ALG10B, ALG1L9P, ALG3, ALG5, ALG9, ALKBH1, ALKBH2, ALKBH4, ALKBH7, ALKBH8, ALOXE3, ALPK1, ALS2, AMACR,
AMBRA1, AMD1, AMDHD1, AMDHD2, AMFR, AMIGO2, AMN1, AMOTL1, AMOTL2, AMT, AMZ2, AMZ2P1, ANAPC1, ANAPC10, ANAPC16, ANAPC2, ANAPC4, ANAPC5, ANGEL1, ANGPT2, ANGPTL6, ANK3, ANKFN1, ANKFY1, ANKHD1,
ANKIB1, ANKLE2, ANKMY2, ANKRD1, ANKRD11, ANKRD11-AS2, ANKRD13B, ANKRD13C, ANKRD13C-DT, ANKRD13D, ANKRD17, ANKRD17-DT, ANKRD18B, ANKRD2, ANKRD20A11P, ANKRD20A5P, ANKRD22, ANKRD23, ANKRD24, ANKRD27, ANKRD28, ANKRD33BP1, ANKRD34A, ANKRD36, ANKRD37,
ANKRD39, ANKRD40, ANKRD42, ANKRD42-DT, ANKRD44, ANKRD49, ANKRD50, ANKRD52, ANKRD54, ANKS1B, ANKS3, ANKS6, ANKUB1, ANLN, ANO1, ANO2, ANO6, ANP32A, ANP32AP1, ANP32B, ANP32E, ANTKMT, ANTXR2, ANXA1, ANXA11,
ANXA2, ANXA2R-AS1, ANXA3, ANXA6, ANXA9, AOPEP, AOX2P, AP000350.5, AP000432.1, AP000477.1, AP000640.1, AP000757.2, AP000769.2, AP000894.4, AP000911.1, AP000936.1, AP000997.2, AP001025.1, AP001062.2, AP001107.2, AP001107.3, AP001160.3, AP001178.3, AP001267.1, AP001363.2,
AP001437.1, AP001596.1, AP002433.1, AP002893.1, AP003064.2, AP003119.3, AP003419.2, AP003419.3, AP003680.1, AP005120.1, AP005131.2, AP005264.1, AP005329.3, AP005432.2, AP006287.2, AP006621.1, AP1S1, AP2A2, AP2M1, AP2S1, AP3B2, AP3M1, AP3S1, AP3S2, AP4B1,
AP4M1, AP4S1, AP5B1, AP5M1, AP5S1, APAF1, APBA2, APBB2, APBB3, APEH, APELA, APH1A, APIP, APLP1, APLP2, APOD, APOL2, APP, APP-DT, APPBP2, APRT, AQP3, AQP4, AQP4-AS1, AQP5,
AQP5-AS1, ARAF, ARAP1, ARAP2, ARAP3, ARB2A, ARF1, ARF3, ARF6, ARFGAP2, ARFGEF1, ARFGEF1-DT, ARFGEF2, ARFGEF3, ARFIP1, ARFIP2, ARFRP1, ARG2, ARHGAP1, ARHGAP10, ARHGAP12, ARHGAP15, ARHGAP18, ARHGAP19, ARHGAP19-SLIT1,
ARHGAP21, ARHGAP22, ARHGAP24, ARHGAP27, ARHGAP31-AS1, ARHGAP32, ARHGAP40, ARHGAP45, ARHGAP5, ARHGDIA, ARHGEF1, ARHGEF10, ARHGEF11, ARHGEF17, ARHGEF17-AS1, ARHGEF19, ARHGEF38, ARHGEF39, ARHGEF7, ARID1A, ARID1B, ARID2, ARID3A, ARID4A, ARID5B,
ARIH1, ARK2C, ARK2N, ARL1, ARL14EPP1, ARL15, ARL16, ARL4A, ARL5A, ARL5B, ARL6IP6, ARL8A, ARL8B, ARMC1, ARMC10, ARMC6, ARMCX4, ARMCX5, ARMCX5-GPRASP2, ARNT, ARPC2, ARPC5L, ARPP19, ARRB1, ARRB2,
ARRDC1, ARRDC1-AS1, ARRDC2, ARRDC3, ARRDC3-AS1, ARSG, ARSK, ASAH2B, ASAP1, ASAP2, ASB13, ASCC1, ASCC2, ASCL1, ASCL2, ASCL4, ASF1B, ASH1L, ASH2L, ASIC1, ASNSD1, ASPH, ASPM, ASPSCR1, ASS1,
ASXL1, ASXL2, ATAD2, ATF1, ATF3, ATF6, ATF6-DT, ATF7IP, ATG10, ATG12, ATG13, ATG16L1, ATG16L2, ATG2A, ATG2B, ATG3, ATG4C, ATG5, ATG7, ATL3, ATN1, ATOSA, ATP10B, ATP10D, ATP13A3,
ATP13A4, ATP13A5, ATP1A1, ATP1A1-AS1, ATP1A3, ATP2A1, ATP2A1-AS1, ATP2A2, ATP2B1, ATP2B1-AS1, ATP2B4, ATP2C1, ATP2C2, ATP5F1A, ATP5F1E, ATP5MC1, ATP5MF, ATP5MF-PTCD1, ATP5MK, ATP5PF, ATP6V0A1, ATP6V0A4, ATP6V0C, ATP6V0E2, ATP6V1A,
ATP6V1E2, ATP6V1F, ATP6V1G1, ATP6V1G3, ATP6V1H, ATP8B1, ATP8B2, ATP8B4, ATPSCKMT, ATR, ATRN, ATXN1, ATXN10, ATXN1L, ATXN2, ATXN2-AS, ATXN2L, ATXN7, ATXN7L1, ATXN7L3, AUNIP, AUP1, AURKA, AURKAIP1, AURKB,
AUTS2, AVL9, AVPI1, AXDND1, AXIN2, AXL, B2M, B3GALNT1, B3GALNT2, B3GALT4, B3GALT5, B3GALT5-AS1, B3GAT3, B3GNT2, B3GNT4, B4GALNT1, B4GALNT2, B4GALNT3, B4GALT3, B4GALT6, B4GALT7, B4GAT1, B4GAT1-DT, B9D1, BAALC,
BABAM2, BACE1, BACH2, BAG3, BAG6, BAHCC1, BAHD1, BAIAP2, BAIAP2L1, BANF1, BANK1, BANP, BARHL1, BATF, BATF3, BAZ1A-AS1, BAZ2A, BAZ2B, BBC3, BBLN, BBOF1, BBS1, BBS5, BBS9, BCAM,
BCAP29, BCAR1, BCAR3, BCAR4, BCAS1, BCAS4, BCDIN3D-AS1, BCL10, BCL2, BCL2L1-AS1, BCL2L11, BCL2L13, BCL3, BCL6, BCL7B, BCL7C, BCL9, BCL9L, BCOR, BCS1L, BDH1, BDH2, BDKRB1, BDKRB2, BDNF-AS,
BECN1, BEGAIN, BEND6, BEST1, BET1, BET1L, BFSP1, BFSP2, BFSP2-AS1, BHLHE40, BICDL1, BICRAL, BIRC2, BIRC3, BIRC7, BLCAP, BLNK, BLOC1S1, BLOC1S2, BLOC1S5, BLOC1S5-TXNDC5, BLTP2, BLTP3A, BLTP3B, BLTP3B-DT,
BLVRA, BLVRB, BMAL1, BMERB1, BMF, BMI1, BMP1, BMP2K, BMP2K-DT, BMP4, BMP6, BMP7, BMP8B, BMPER, BMPR1A, BMPR1B, BMPR2, BMS1, BMS1P4, BMS1P4-AGAP5, BNIP1, BNIP3, BNIPL, BOC, BOD1,
BOLA1, BOLA3, BOLA3-DT, BORCS7, BORCS8, BPHL, BPIFA4P, BPIFB2, BPNT2, BPTF, BRAF, BRAP, BRCA1, BRD2, BRD3, BRD3OS, BRD8, BRF1, BRI3, BRI3BP, BRICD5, BRINP2, BRINP3, BRINP3-DT, BRIP1,
BRMS1, BRMS1L, BROX, BRPF1, BRPF3, BRWD1, BSDC1, BSG, BSPRY, BTAF1, BTBD1, BTBD18, BTBD19, BTBD6, BTBD7, BTG1, BTN3A3, BTNL12P, BTRC, BUB1B, BUB3, BUD13, BUD13-DT, BUD23, BUD31,
BX284668.6, BYSL, BZW1, BZW2, C11orf24, C11orf52, C11orf71, C11orf97, C12orf42, C12orf56, C12orf75, C13orf46, C14orf132, C14orf93, C15orf32, C15orf61, C16orf46, C16orf95, C16orf95-DT, C17orf113, C17orf114, C17orf58, C17orf67, C18orf32, C19orf33,
C19orf38, C19orf47, C19orf53, C1D, C1orf122, C1orf159, C1orf162, C1orf167, C1orf21, C1orf21-DT, C1orf220, C1orf53, C1orf56, C1QA, C1QBP, C1QL4, C1QTNF1-AS1, C1QTNF2, C1QTNF6, C1QTNF9, C2, C21orf58, C2CD2, C2CD2L, C2CD3,
C2CD5, C2orf15, C2orf42, C2orf72, C2orf76, C2orf92, C3orf70, C3orf80, C4BPA, C4BPB, C4orf36, C5AR1, C5AR2, C5orf24, C5orf47, C6orf132, C7orf25, C8G, C8orf76, C8orf82, C9, C9orf152, C9orf43, CA12, CA13,
CA14, CA5B, CA8, CAB39L, CABIN1, CABLES1, CACNA1E, CACNA2D1, CACNB1, CACNB3, CACNG4, CACUL1, CACYBP, CADM1, CADM2, CADPS, CADPS2, CALCOCO2, CALD1, CALM1, CALM3, CALR, CAMK1, CAMK1G, CAMK2D,
CAMKK1, CAMKK2, CAMSAP1, CAMSAP2, CAMTA1, CAND1, CAP1, CAP1P2, CAPN12, CAPN2, CAPN5, CAPN7, CAPN8, CAPNS1, CAPRIN2, CAPS2, CAPZA1, CAPZA2, CAPZB, CARD10, CARD14, CARD8, CARMIL2, CARNMT1, CARS2,
CASC2, CASC3, CASD1, CASKIN2, CASP4, CASP6, CASP7, CASP9, CAST, CASTOR3P, CASZ1, CATIP-AS1, CATSPER2P1, CATSPERB, CAV1, CAV2, CAV2-DT, CAVIN1, CBFA2T2, CBFA2T3, CBLL1, CBR4, CBX1, CBX3, CBX3P2,
CBX4, CBX5, CBX6, CBX7, CBX8, CC2D1B, CC2D2B, CCAR1, CCAR2, CCDC106, CCDC107, CCDC112, CCDC12, CCDC125, CCDC126, CCDC127, CCDC14, CCDC149, CCDC15, CCDC157, CCDC159, CCDC169, CCDC169-SOHLH2, CCDC175, CCDC183,
CCDC184, CCDC192, CCDC198, CCDC3, CCDC32, CCDC38, CCDC39-AS1, CCDC43, CCDC47, CCDC50, CCDC57, CCDC59, CCDC69, CCDC80, CCDC83, CCDC85A, CCDC85C, CCDC86P2, CCDC88B, CCDC88C, CCDC88C-DT, CCDC9, CCDC90B, CCDC91, CCDC92,
CCDC92B, CCDC93, CCDC97, CCDC9B, CCHCR1, CCL2, CCM2L, CCN1, CCN2, CCN5, CCNB1, CCNB2, CCNB3, CCND1, CCND3, CCNE1, CCNE2, CCNG1, CCNG2, CCNI, CCNJL, CCNK, CCNL1, CCNO, CCNO-DT,
CCNP, CCNQ, CCNT1, CCNT2, CCNYL2, CCPG1, CCR3, CCS, CCSER1, CCSER2, CCT2, CCT5, CCT6A, CCT7, CCT8, CCZ1B, CCZ1P1, CD101-AS1, CD151, CD164, CD22, CD24, CD276, CD2BP2, CD300LD-AS1,
CD34, CD36, CD37, CD46, CD55, CD58, CD59, CD74, CD82, CD83, CDAN1, CDC123, CDC20, CDC20-DT, CDC20B, CDC25B, CDC26, CDC40, CDC42BPA, CDC42BPB, CDC42BPG, CDC42EP3, CDC42EP4, CDC42SE1, CDC45,
CDC50A, CDC5L, CDC73, CDCA7L, CDCP1, CDH13-AS2, CDH15, CDH23, CDH23-AS1, CDH24, CDH26, CDH3, CDH3-AS1, CDHR2, CDHR3, CDIPT, CDIPTOSP, CDK10, CDK11B, CDK13, CDK16, CDK18, CDK19, CDK2, CDK2AP1,
CDK2AP2, CDK5R1, CDK5RAP1, CDK5RAP2, CDK6, CDK6-AS1, CDK9, CDKAL1, CDKL1, CDKL3, CDKL4, CDKL5, CDKN2A, CDKN2B, CDKN2C, CDKN3, CDON, CDR2, CDR2-DT, CDRT15P3, CDS1, CDV3, CDYL, CDYL-AS1, CDYL2,
CEACAM16-AS1, CEACAM19, CEACAM6, CEACAMP10, CEBPB, CEBPB-AS1, CEBPG, CELF1, CELSR1, CELSR3, CEMIP2, CEMP1, CENATAC, CENPA, CENPB, CENPBD1P, CENPC, CENPF, CENPL, CENPN, CENPS, CENPS-CORT, CENPT, CENPU, CEP112,
CEP120, CEP135, CEP15, CEP164, CEP170, CEP170B, CEP19, CEP192, CEP250, CEP290, CEP295, CEP350, CEP44, CEP57, CEP70, CEP78, CEP83, CEP83-DT, CEP95, CEP97, CERS2, CERT1, CETN3, CETN3-AS1, CFAP20,
CFAP206, CFAP20DC, CFAP276, CFAP298, CFAP298-TCP10L, CFAP410, CFAP418, CFAP418-AS1, CFAP45, CFAP52, CFAP54, CFAP69, CFAP73, CFAP74, CFAP90, CFAP99, CFDP1, CFL1, CFL2, CFLAR, CFLAR-AS1, CGGBP1, CGRRF1, CHAC1, CHAF1A,
CHAMP1, CHCHD1, CHCHD10, CHCHD3, CHCHD4, CHCHD7, CHCT1, CHD1, CHD1L, CHD2, CHD3, CHD5, CHD7, CHD8, CHD9, CHEK1, CHERP, CHFR, CHIC2, CHKA, CHKB, CHKB-CPT1B, CHKB-DT, CHLSN, CHMP6,
CHN1, CHN2, CHP1, CHPT1, CHRAC1, CHRM1, CHRM1-AS1, CHRM3, CHRM3-AS2, CHRNA7, CHRNB2, CHST10, CHST12, CHST15, CHST8, CHSY1, CHTF18, CHTF8, CHTOP, CHURC1, CHURC1-FNTB, CIAO3, CIART, CIB4, CIBAR1,
CIBAR1-DT, CIDECP1, CIMIP5, CIMIP6, CINP, CIP2A, CIPC, CIRBP, CIRSR, CISD1, CISD2, CISD3, CISH, CITED2, CIZ1, CKAP5, CKB, CKMT2-AS1, CKS1B, CKS2, CLASP1, CLASP2, CLBA1, CLCC1, CLCN2,
CLCN3, CLDN24, CLDN25, CLDN3, CLDN4, CLDN6, CLDN8, CLDND1, CLEC16A, CLIC4, CLIP1, CLIP2, CLIP4, CLK2, CLK4, CLMN, CLN6, CLN8, CLN8-AS1, CLNK, CLNS1A, CLOCK, CLPB, CLPP, CLPTM1,
CLPTM1L, CLPX, CLTA, CLTB, CLTC, CLTCL1, CLU, CLVS1, CLYBL, CMC1, CMC2, CMIP, CMTM3, CMTR1, CMTR2, CNBD2, CNDP2, CNGA1, CNIH1, CNIH2, CNIH3, CNKSR1, CNN2, CNN3, CNNM2,
CNOT11, CNOT12, CNOT2, CNOT4, CNOT6, CNOT8, CNOT9, CNP, CNPY4, CNTD1, CNTN6, CNTRL, COA1, COA6, COA6-AS1, COBL, COBLL1, COG1, COG2, COG5, COG8, COIL, COL12A1, COL18A1, COL19A1,
COL1A1, COL6A1, COL6A4P1, COL9A2, COL9A3, COLCA1, COMMD10, COMMD2, COMMD3, COMMD3-BMI1, COMMD5, COMMD7, COMT, COMTD1, COP1, COPB2, COPB2-DT, COPRS, COPS4, COPS5, COPS6, COPS7B, COPS8, COPZ1, COPZ2,
COQ10A, COQ4, COQ5, COQ6, COQ7, COQ7-DT, COQ8B, CORO1B, CORO1C, COTL1, COX15, COX16, COX17, COX18, COX19, COX20, COX4I1, COX5A, COX5B, COX6A1, COX6C, COXFA4, CP, CPA4, CPAP,
CPB2-AS1, CPD, CPEB1, CPEB1-AS1, CPM, CPNE1, CPNE5, CPNE8, CPPED1, CPQ, CPSF1, CPSF3, CPSF4, CPSF6, CPSF7, CPT1A, CPT1B, CPVL, CRABP2, CRACDL, CRACR2B, CRB2, CRCT1, CREB1, CREB3L2,
CREB3L4, CREB5, CREBZF, CREG1, CRELD1, CRHR1, CRIM1, CRIP1, CRIP2, CRISP3, CRISPLD2, CRKL, CRLF3, CRNKL1, CROCCP2, CROT, CRPPA, CRTAM, CRTAP, CRY1, CRY2, CRYAB, CRYBG1, CRYBG2, CRYGEP,
CRYGS, CRYM, CRYZL1, CSAD, CSDE1, CSE1L, CSE1L-DT, CSF2RB, CSGALNACT2, CSK, CSKMT, CSNK1D, CSNK1G2, CSNK1G3, CSNK2B, CSP2, CSRNP2, CSRP2, CST3, CSTB, CSTF1, CSTF3, CSTF3-DT, CSTPP1, CT62,
CT66, CT69, CTBP1, CTBP1-DT, CTBP2, CTC1, CTCF, CTDNEP1, CTDP1, CTDSP1, CTDSP2, CTDSPL2, CTF1, CTH, CTIF, CTNNA1, CTNNA1-AS1, CTNNAL1, CTNNB1, CTNNBIP1, CTNNBL1, CTNND1, CTNND2, CTNS, CTPS2,
CTSA, CTSB, CTSC, CTSD, CTSH, CTSL, CTSV, CTSZ, CTTNBP2NL, CTU1, CTU2, CUEDC1, CUL3, CUL4B, CUL7, CUL9, CUTALP, CUTC, CUX1, CWC15, CWC25, CWF19L1, CXADR, CXCL13, CXCL16,
CXCL8, CXXC1, CXXC4, CYB561, CYB5A, CYB5B, CYB5D1, CYB5R4, CYBRD1, CYC1, CYCS, CYFIP1, CYFIP2, CYLD, CYLD-AS1, CYP1A1, CYP1B1, CYP1B1-AS1, CYP20A1, CYP24A1, CYP2C23P, CYP2C8, CYP2R1, CYP39A1, CYP3A43,
CYP4B1, CYP4F11, CYP4F3, CYP4F8, CYP4Z2P, CYP51A1, CYP51A1-AS1, CYREN, CYRIB, CYSRT1, CYTH1, CYTH2, CZIB, CZIB-DT, DAAM1, DAAM2, DAB2, DAB2IP, DACH1, DAG1, DAGLB, DALRD3, DANCR, DAP3, DAPP1,
DARS2, DAZAP1, DBF4, DBI, DBIL5P, DBN1, DBNDD2, DBP, DBR1, DBT, DCAF10, DCAF11, DCAF4, DCAF5, DCAF6, DCAKD, DCBLD1, DCK, DCLRE1B, DCLRE1C, DCP1A, DCP1B, DCTN5, DCTN6, DCTN6-DT,
DCTPP1, DCUN1D1, DCUN1D3, DCUN1D5, DCXR, DCXR-DT, DDAH2, DDB1, DDB2, DDC-AS1, DDHD2, DDI2, DDIT4, DDR1, DDX11, DDX11-AS1, DDX17, DDX19A, DDX19A-DT, DDX21, DDX23, DDX27, DDX31, DDX39B, DDX3X,
DDX41, DDX42, DDX43P2, DDX47, DDX5, DDX50, DDX51, DDX52, DDX54, DDX55, DDX59, DDX59-AS1, DDX60L, DECR1, DECR2, DEDD, DEF8, DEGS2, DEK, DELE1, DEMA1, DENND1B, DENND2C, DENND3, DENND3-AS1,
DENND4A, DENND4B, DENND4C, DENND5A, DENR, DEPDC1B, DEPDC4, DEPP1, DEPTOR, DERA, DERL1, DET1, DEXI, DGAT2, DGCR5-1, DGCR8, DGKA, DGKE, DGKH, DGKI, DGKQ, DGKZ, DGLUCY, DHCR7, DHDDS,
DHFR2, DHPS, DHRS1, DHRS11, DHRS12, DHRS13, DHRS3, DHRS4, DHRS4-AS1, DHRS4L1, DHRS7, DHX29, DHX30, DHX34, DHX38, DHX9, DIAPH1, DICER1, DICER1-AS1, DIDO1, DIMT1, DIP2B, DIP2C-AS1, DIS3L, DIS3L-AS1,
DIXDC1, DKFZP434A062, DKK1, DLAT, DLC1, DLD, DLEU2, DLG1, DLG2, DLG4, DLG5, DLGAP4, DLGAP4-AS1, DLGAP5, DLL1, DLST, DLX3, DLX4, DMAC2L, DMKN, DMPK, DMRT2, DMRTC2, DMTF1, DMTF1-AS1,
DMXL1, DNAAF1, DNAAF10, DNAAF11, DNAAF19, DNAAF4, DNAAF4-CCPG1, DNAAF5, DNAAF8, DNAH11, DNAH12, DNAH14, DNAH17, DNAH3, DNAH6, DNAH7, DNAI1, DNAI4, DNAI7, DNAJA2, DNAJA2-DT, DNAJA4, DNAJA4-DT, DNAJB1, DNAJB11,
DNAJB12, DNAJB2, DNAJB4, DNAJB5, DNAJB5-DT, DNAJB6, DNAJC1, DNAJC11, DNAJC14, DNAJC16, DNAJC17, DNAJC2, DNAJC25, DNAJC25-GNG10, DNAJC30, DNAJC5B, DNAJC9-AS1, DNAL1, DNASE1L1, DNASE2B, DNLZ, DNM1, DNM1L, DNMBP, DNMT1,
DNMT3A, DNMT3B, DNPEP, DNPEP-AS1, DNPH1, DOC2A, DOCK4, DOCK6, DOK1, DOK5, DOK7, DOLK, DONSON, DOP1B, DORIP1, DPAGT1, DPCD, DPF1, DPF2, DPH6, DPH6-DT, DPH7, DPM2, DPP3, DPP6,
DPP7, DPP8, DPP9, DPY19L1, DPY19L4, DPY30, DPYD, DRAM1, DRC12, DRC3, DRC8, DRC9, DRG1, DRG2, DSCAM-AS1, DSCAML1, DSCC1, DSN1, DSP, DSP-AS1, DST, DSTN, DSTYK, DTD2, DTL,
DTNA, DTNB, DTNBP1, DTX4, DUOXA1, DUS1L, DUS3L, DUS4L, DUSP1, DUSP10, DUSP14, DUSP16, DUSP23, DUSP26, DUSP3, DUSP4, DUSP6, DUSP8, DUT, DUT-AS1, DVL3, DXO, DYM, DYNC1I1, DYNC1I2,
DYNC1LI1, DYNC2H1, DYNC2I1, DYNC2I2, DYNC2LI1, DYNLL1, DYNLL2, DYNLL2-DT, DYNLRB2, DYNLT2B, DYRK1A, DYRK1B, DYRK2, DYRK3, DYRK3-AS1, DZIP3, E2F5, E2F7, EAF1, EARS2, EBAG9, EBLN3P, ECD, ECE1, ECE2,
ECH1, ECHDC1, ECHS1, ECI2, ECI2-DT, ECSIT, ECT2, EDARADD, EDC3, EDEM2, EDEM3, EDIL3, EDIL3-DT, EDN1, EDRF1, EDRF1-DT, EEA1, EED, EEF1A1P23, EEF1AKMT3, EEF1DP5, EEF1G, EEF2K, EEF2KMT, EEFSEC,
EEIG2, EFCAB10, EFCAB13, EFCAB5, EFCAB7, EFEMP2, EFHB, EFHC1, EFL1, EFNA1, EFNA4, EFNA4-EFNA3, EFNA5, EFR3B, EFTUD2, EGF, EGILA, EGLN3, EHBP1, EHD1, EHD2, EHD4, EHF, EHHADH, EHMT1,
EHMT2, EI24, EID1, EID2B, EIF1, EIF1AD, EIF1B, EIF2AK2, EIF2AK3, EIF2AK3-DT, EIF2B2, EIF2B5, EIF2D, EIF3A, EIF3B, EIF3E, EIF3F, EIF3J, EIF3J-DT, EIF3L, EIF3M, EIF4A1, EIF4A2, EIF4A3, EIF4ENIF1,
EIF4G1, EIF4G2, EIF5, EIF5A2, ELAPOR1, ELF1, ELF2, ELF3, ELF4, ELF5, ELFN2, ELK2AP, ELK4, ELOB, ELOF1, ELOVL3, ELOVL4, ELOVL5, ELOVL7, ELP2, ELP3, ELP5, EMC10, EMC3, EMC4,
EMC6, EMC8, EMID1, EML1, EML2, EML3, EML6, EMP2, EMSY, ENAH, ENC1, ENDOV, ENKUR, ENO3, ENO4, ENPEP, ENPP3, ENSG00000064489, ENSG00000069712, ENSG00000111780, ENSG00000116957, ENSG00000119812, ENSG00000124224, ENSG00000125695, ENSG00000130703,
ENSG00000139323, ENSG00000144455, ENSG00000145075, ENSG00000146521, ENSG00000151327, ENSG00000158169, ENSG00000159216, ENSG00000159239, ENSG00000163156, ENSG00000163602, ENSG00000166848, ENSG00000167807, ENSG00000168852, ENSG00000169084, ENSG00000170647, ENSG00000170919, ENSG00000171570, ENSG00000174840, ENSG00000176654, ENSG00000177337, ENSG00000178636, ENSG00000178882, ENSG00000179082, ENSG00000180071, ENSG00000180385,
ENSG00000181222, ENSG00000182057, ENSG00000183586, ENSG00000184012, ENSG00000185168, ENSG00000185834, ENSG00000186301, ENSG00000186448, ENSG00000186493, ENSG00000188002, ENSG00000196295, ENSG00000196951, ENSG00000197099, ENSG00000197182, ENSG00000197536, ENSG00000197912, ENSG00000197943, ENSG00000198106, ENSG00000200084, ENSG00000203321, ENSG00000203441, ENSG00000203497, ENSG00000203706, ENSG00000203709, ENSG00000203761,
ENSG00000203804, ENSG00000204060, ENSG00000204670, ENSG00000204685, ENSG00000204860, ENSG00000205534, ENSG00000205625, ENSG00000205794, ENSG00000206090, ENSG00000206120, ENSG00000206417, ENSG00000206828, ENSG00000212978, ENSG00000213025, ENSG00000213204, ENSG00000213228, ENSG00000213430, ENSG00000213904, ENSG00000214145, ENSG00000214289, ENSG00000214900, ENSG00000215006, ENSG00000215067, ENSG00000215110, ENSG00000215154,
ENSG00000215156, ENSG00000215158, ENSG00000215440, ENSG00000215447, ENSG00000215838, ENSG00000215878, ENSG00000216378, ENSG00000217585, ENSG00000217801, ENSG00000218586, ENSG00000218976, ENSG00000219163, ENSG00000219993, ENSG00000222895, ENSG00000223396, ENSG00000223458, ENSG00000223473, ENSG00000223488, ENSG00000223559, ENSG00000223621, ENSG00000223734, ENSG00000224043, ENSG00000224093, ENSG00000224157, ENSG00000224302,
ENSG00000224358, ENSG00000224388, ENSG00000224441, ENSG00000224505, ENSG00000224689, ENSG00000224896, ENSG00000224897, ENSG00000225173, ENSG00000225205, ENSG00000225302, ENSG00000225365, ENSG00000225442, ENSG00000225506, ENSG00000225511, ENSG00000225642, ENSG00000225762, ENSG00000225914, ENSG00000225969, ENSG00000225975, ENSG00000225979, ENSG00000226200, ENSG00000226239, ENSG00000226355, ENSG00000226396, ENSG00000226435,
ENSG00000226465, ENSG00000226580, ENSG00000226652, ENSG00000226659, ENSG00000226803, ENSG00000226819, ENSG00000226853, ENSG00000226856, ENSG00000226912, ENSG00000226944, ENSG00000226965, ENSG00000227014, ENSG00000227036, ENSG00000227038, ENSG00000227110, ENSG00000227141, ENSG00000227203, ENSG00000227248, ENSG00000227295, ENSG00000227492, ENSG00000227589, ENSG00000227702, ENSG00000227803, ENSG00000227910, ENSG00000228015,
ENSG00000228043, ENSG00000228144, ENSG00000228236, ENSG00000228238, ENSG00000228242, ENSG00000228288, ENSG00000228323, ENSG00000228350, ENSG00000228404, ENSG00000228432, ENSG00000228450, ENSG00000228481, ENSG00000228612, ENSG00000228737, ENSG00000228782, ENSG00000228917, ENSG00000228918, ENSG00000228956, ENSG00000229399, ENSG00000229473, ENSG00000229539, ENSG00000229625, ENSG00000229666, ENSG00000229931, ENSG00000229970,
ENSG00000230021, ENSG00000230022, ENSG00000230061, ENSG00000230084, ENSG00000230091, ENSG00000230124, ENSG00000230244, ENSG00000230428, ENSG00000230438, ENSG00000230555, ENSG00000230641, ENSG00000230658, ENSG00000230710, ENSG00000231004, ENSG00000231170, ENSG00000231196, ENSG00000231294, ENSG00000231304, ENSG00000231441, ENSG00000231468, ENSG00000231711, ENSG00000231770, ENSG00000231793, ENSG00000231856, ENSG00000232022,
ENSG00000232065, ENSG00000232098, ENSG00000232104, ENSG00000232118, ENSG00000232212, ENSG00000232238, ENSG00000232240, ENSG00000232298, ENSG00000232445, ENSG00000232480, ENSG00000232608, ENSG00000232709, ENSG00000232807, ENSG00000232879, ENSG00000233058, ENSG00000233124, ENSG00000233396, ENSG00000233483, ENSG00000233509, ENSG00000233516, ENSG00000233664, ENSG00000233747, ENSG00000233825, ENSG00000233836, ENSG00000233854,
ENSG00000233868, ENSG00000233871, ENSG00000233937, ENSG00000233996, ENSG00000234076, ENSG00000234261, ENSG00000234304, ENSG00000234350, ENSG00000234494, ENSG00000234678, ENSG00000234695, ENSG00000234775, ENSG00000234811, ENSG00000234838, ENSG00000235021, ENSG00000235280, ENSG00000235371, ENSG00000235415, ENSG00000235438, ENSG00000235491, ENSG00000235549, ENSG00000235685, ENSG00000235901, ENSG00000235944, ENSG00000236021,
ENSG00000236307, ENSG00000236352, ENSG00000236519, ENSG00000236555, ENSG00000236591, ENSG00000236617, ENSG00000236677, ENSG00000236751, ENSG00000237004, ENSG00000237027, ENSG00000237138, ENSG00000237276, ENSG00000237436, ENSG00000237517, ENSG00000237854, ENSG00000237945, ENSG00000237980, ENSG00000238058, ENSG00000238123, ENSG00000238166, ENSG00000238266, ENSG00000239280, ENSG00000239523, ENSG00000239559, ENSG00000239828,
ENSG00000239911, ENSG00000239969, ENSG00000240006, ENSG00000240063, ENSG00000240163, ENSG00000240216, ENSG00000240429, ENSG00000240875, ENSG00000241143, ENSG00000241228, ENSG00000241362, ENSG00000241411, ENSG00000241990, ENSG00000242073, ENSG00000242337, ENSG00000242770, ENSG00000242850, ENSG00000242911, ENSG00000243014, ENSG00000243024, ENSG00000243402, ENSG00000243680, ENSG00000243766, ENSG00000243802, ENSG00000243993,
ENSG00000244167, ENSG00000244239, ENSG00000244286, ENSG00000244301, ENSG00000244513, ENSG00000244541, ENSG00000244573, ENSG00000244619, ENSG00000244879, ENSG00000245059, ENSG00000245330, ENSG00000245552, ENSG00000245694, ENSG00000245750, ENSG00000245904, ENSG00000245958, ENSG00000246263, ENSG00000246560, ENSG00000246877, ENSG00000246982, ENSG00000247199, ENSG00000247317, ENSG00000247570, ENSG00000247699, ENSG00000248050,
ENSG00000248092, ENSG00000248121, ENSG00000248275, ENSG00000248337, ENSG00000248740, ENSG00000248884, ENSG00000248925, ENSG00000248993, ENSG00000249085, ENSG00000249240, ENSG00000249378, ENSG00000249494, ENSG00000249599, ENSG00000249673, ENSG00000249686, ENSG00000249740, ENSG00000249820, ENSG00000249846, ENSG00000249947, ENSG00000249996, ENSG00000250061, ENSG00000250247, ENSG00000250519, ENSG00000250522, ENSG00000250620,
ENSG00000250622, ENSG00000250629, ENSG00000250666, ENSG00000250740, ENSG00000250762, ENSG00000250767, ENSG00000250771, ENSG00000250938, ENSG00000251151, ENSG00000251418, ENSG00000251437, ENSG00000251535, ENSG00000251569, ENSG00000251675, ENSG00000251844, ENSG00000252192, ENSG00000252211, ENSG00000252787, ENSG00000252850, ENSG00000253125, ENSG00000253172, ENSG00000253196, ENSG00000253237, ENSG00000253266, ENSG00000253320,
ENSG00000253330, ENSG00000253395, ENSG00000253455, ENSG00000253512, ENSG00000253552, ENSG00000253553, ENSG00000253582, ENSG00000253603, ENSG00000253660, ENSG00000253669, ENSG00000253702, ENSG00000253720, ENSG00000253852, ENSG00000253912, ENSG00000253917, ENSG00000254140, ENSG00000254233, ENSG00000254275, ENSG00000254333, ENSG00000254363, ENSG00000254610, ENSG00000254699, ENSG00000254708, ENSG00000254732, ENSG00000254762
